Organism: Homo sapiens
Source: CellMarker 2.0
Tissue: Bronchus
Condition: normal

Marker genes (1):
- MUC5AC (mucin 5AC, oligomeric mucus/gel-forming): experiment (PMID 31015447)

Cell type: Goblet secretory cell, Bronchus
Papers: Molecular subtyping reveals immune alterations associated with progression of bronchial premalignant lesions. Nature communications 2019 (PMID 31015447)
